# Hyaline Membrane Disease

Organism: Homo sapiens
Source: DisGeNET, all sources
Class: Disease or Syndrome

Score 0.3 or more (3):
- SFTPB (surfactant protein B)
- SFTPC (surfactant protein C)
- ABCA3 (ATP binding cassette subfamily A member 3)

Score 0.1 to 0.3 (6):
- EPAS1 (endothelial PAS domain protein 1)
- NDST1 (N-deacetylase and N-sulfotransferase 1)
- ICAM1 (intercellular adhesion molecule 1)
- SFTPD (surfactant protein D)
- VEGFA (vascular endothelial growth factor A)
- SFTPA1 (surfactant protein A1)

Score below 0.1, mostly text-mined (6):
CXCL8, AHR, APCS, IL10, SH2D1A, NFKB1

UMLS: C0020192
